# childhood-onset asthma

Organism: Danio rerio
Source: Alliance of Genome Resources disease annotations
Evidence codes: IEA electronic annotation

A chronic asthma that is characterized by first presentation in early childhood.

Associated genes (28):
- trpa1a (transient receptor potential cation channel, subfamily A, member 1a): implicated via orthology, IEA based on TRPA1 (Hsa)
- gc (GC vitamin D binding protein): marker via orthology, IEA based on GC (Hsa)
- ppifa (peptidylprolyl isomerase Fa): marker via orthology, IEA based on PPIA (Hsa)
- roraa (RAR-related orphan receptor A, paralog a): implicated via orthology, IEA based on RORA (Hsa)
- dennd1b (DENN domain containing 1B): implicated via orthology, IEA based on DENND1B (Hsa)
- rcbtb1 (regulator of chromosome condensation (RCC1) and BTB (POZ) domain containing protein 1): implicated via orthology, IEA based on RCBTB1 (Hsa)
- il17a/f3 (interleukin 17a/f3): implicated via orthology, IEA based on IL17A (Hsa), IL17F (Hsa)
- nfkbiab (nuclear factor of kappa light polypeptide gene enhancer in B-cells inhibitor, alpha b): implicated via orthology, IEA based on NFKBIA (Hsa)
- il17a/f1 (interleukin 17a/f1): implicated via orthology, IEA based on IL17A (Hsa), IL17F (Hsa)
- rorab (RAR-related orphan receptor A, paralog b): implicated via orthology, IEA based on RORA (Hsa)
- tbx21 (T-box transcription factor 21): implicated via orthology, IEA based on TBX21 (Hsa)
- vdrb (vitamin D receptor b): marker via orthology, IEA based on VDR (Hsa)
- adrb2a (adrenoceptor beta 2, surface a): implicated via orthology, IEA based on ADRB2 (Hsa)
- phf11 (PHD finger protein 11): implicated via orthology, IEA based on PHF11 (Hsa)
- nfkbiaa (nuclear factor of kappa light polypeptide gene enhancer in B-cells inhibitor, alpha a): implicated via orthology, IEA based on NFKBIA (Hsa)
- edn1 (endothelin 1): marker via orthology, IEA based on EDN1 (Hsa)
- timd4 (T cell immunoglobulin and mucin domain containing 4): implicated via orthology, IEA based on TIMD4 (Hsa)
- sema3d (sema domain, immunoglobulin domain (Ig), short basic domain, secreted, (semaphorin) 3D): implicated via orthology, IEA based on SEMA3D (Hsa)
- adrb2b (adrenoceptor beta 2, surface b): implicated via orthology, IEA based on ADRB2 (Hsa)
- ormdl3 (ORMDL sphingolipid biosynthesis regulator 3): implicated via orthology, IEA based on ORMDL3 (Hsa)
- glcci1a (glucocorticoid induced 1a): implicated via orthology, IEA based on GLCCI1 (Hsa)
- cyp27b1 (cytochrome P450 family 27 subfamily B member 1): implicated via orthology, IEA based on CYP27B1 (Hsa)
- vdra (vitamin D receptor a): marker via orthology, IEA based on VDR (Hsa)
- ppiaa (peptidylprolyl isomerase Aa (cyclophilin A)): marker via orthology, IEA based on PPIA (Hsa)
- hlx1 (H2.0 like homeo box 1): implicated via orthology, IEA based on HLX (Hsa)
- trpa1b (transient receptor potential cation channel, subfamily A, member 1b): implicated via orthology, IEA based on TRPA1 (Hsa)
- ppiab (peptidylprolyl isomerase Ab (cyclophilin A)): marker via orthology, IEA based on PPIA (Hsa)
- stip1 (stress-induced phosphoprotein 1): implicated via orthology, IEA based on STIP1 (Hsa)

Identifier: DOID:0080815
Synonyms: childhood asthma
Parent terms: is a chronic asthma
